lateral cell cortex
Candida albicans SC5314, Gene Ontology annotations

The region directly beneath the plasma membrane of the lateral portion of the cell.

Identifier: GO:0097575
Parent terms: is a cell cortex region; part of lateral part of cell
Aspect: cellular component
Evidence codes: IEA electronic annotation

Genes annotated directly (3):
- SEC6 (SNARE-binding exocyst subunit): located in, IEA
- MYO2 (myosin 2): located in, IEA
- CDC42 (Rho family GTPase): located in, IEA
